Organism: Homo sapiens
Source: ChEA3, ENCODE ChIP-seq library
Content: genes bound by the factor in one ENCODE ChIP-seq experiment

Putative targets (1801):
AAAS AADAT AAK1 AAMP AANAT AARS2 ABCA15P ABCA17P ABCB7 ABCC10 ABCD2 ABCE1 ABHD10 ABHD5 ABHD6 ABHD8 ABL1 ABLIM3 ABR ACAD11 ACAT1 ACBD4 ACBD6 ACBD7 ACCS
ACKR3 ACOX3 ACTA2 ACTL8 ACTR1A ACTR6 ACTRT3 ADAM30 ADAM32 ADGRF3 ADM ADORA2B ADPRS ADRA1B ADSL ADSS2 AEN AFF1 AFG2A AGBL3 AGPAT4 AGPS AKAP1 AKR1B1 ALDH3A2
ALDH6A1 ALDH7A1 ALG10 ALG13 ALG5 ALG6 ALKBH2 ALKBH3 ALKBH5 ALKBH8 ALOXE3 AMN1 ANAPC7 ANGPT2 ANGPTL1 ANK3 ANKFY1 ANKIB1 ANKK1 ANKRD18DP ANKRD2 ANKRD20A11P ANKRD26 ANKRD31 ANKRD44
ANKRD46 ANKRD63 ANKS6 ANO3 ANO6 ANP32B ANXA2P2 ANXA7 AP2A2 AP4B1 AP4S1 AP5M1 APBA3 APBB1 APBB1IP API5 APOBEC3C APOL4 AQP3 AQR ARB2A ARHGAP22 ARHGAP26 ARHGDIA ARMC1
ARMC10 ARMC12 ARMC5 ARPC3 ARPC4-TTLL3 ARRDC3 ARSA ARSK ART1 ARV1 ASAH1 ASB8 ASNS ATAD1 ATAD2B ATF6 ATG16L1 ATG16L2 ATM ATN1 ATP10D ATP1A1 ATP5ME ATP5PO ATP6V0B
ATP6V0E2 ATP6V1D ATP6V1G2 ATXN2L ATXN3 ATXN7L1 ATXN7L3B AURKAIP1 AXIN1 AZI2 B3GALT4 B4GALNT1 B4GALT3 BACH2 BAK1 BARX2 BATF2 BBS12 BCAR3 BCAS4 BCAT2 BCO2 BCOR BCR BCRP2
BDKRB2 BECN1 BEND3 BFSP1 BICRA BIN3 BIRC2 BIRC3 BLM BLOC1S4 BNIP3L BOLA3 BOLA3-DT BOLL BORCS5 BPGM BPIFC BPNT1 BRCA1 BRD7 BRIX1 BRMS1 BRWD1 BST2 BTBD18
BTC BTG1 C1GALT1 C1QL4 C1RL C1S C2CD3 C2CD4A CAB39L CACNG7 CALB2 CALHM5 CALM2 CALR3 CAPN1 CARD8 CARS2 CASC3 CASK CASP10 CASP2 CASP3 CASTOR3P CATSPER4 CATSPERD
CATSPERG CATSPERT CAV1 CBLL1 CBLN2 CBR4 CCBE1 CCDC142 CCDC144A CCDC149 CCDC163 CCDC7 CCDC77 CCDC83 CCDC88A CCDC90B CCND1 CCNL1 CCNT2 CCNYL1 CCZ1 CCZ1B CD46 CD80 CD82
CDADC1 CDC25B CDC27 CDC37L1 CDC40 CDCA8 CDH11 CDK11A CDK11B CDK20 CDKN2A CDKN2B-AS1 CDKN2C CDNF CDS2 CEBPA CEBPZ CELF1 CEMIP CENPBD1P CENPF CENPV CEP120 CEP126 CERCAM
CES3 CFAP58 CGB1 CGB2 CGRRF1 CHAC2 CHCHD2 CHCHD5 CHD2 CHD9 CHEK2 CHGB CHMP5 CHMP6 CHSY1 CIAO3 CIB2 CIDECP1 CILK1 CIRSR CITED2 CLASP2 CLDN6 CLGN CLTA
CLTB CLU CLUHP3 CMTM4 CMTR2 CNEP1R1 CNIH1 CNNM3 CNOT7 COG3 COG8 COIL COL21A1 COL6A2 COL6A4P1 COMMD6 COMMD8 COMTD1 COPS4 COQ10A COQ10B COX17 COXFA4L2 CPE CPEB3
CPEB4 CPNE4 CPSF1 CPSF3 CRACR2A CRBN CREB1 CREB3 CREB3L4 CREG2 CREM CRLF3 CRYBA1 CRYBB2P1 CSNK1G2 CSNK1G3 CSTF2 CSTF3 CT45A1 CT45A6 CTHRC1 CTNNA2 CTNND1 CTPS1 CTR9
CTSC CUL5 CUX1 CWC22 CWF19L2 CXCL3 CYB561D1 CYB5B CYP2R1 CYP51A1 CYP7B1 CYRIB DAB2 DAPK3 DAZAP2 DCAF12 DCLRE1B DCTPP1 DDOST DDX19B DDX20 DDX27 DDX31 DDX39B DDX46
DDX47 DDX50 DDX51 DDX52 DEF6 DEF8 DEGS1 DENND6B DET1 DGAT1 DGAT2 DGKD DGUOK DHPS DHRS7 DHX34 DIAPH2 DIP2B DIRC3 DISP2 DLGAP1-AS1 DMAC2 DNAAF10 DNAJC11 DNAJC12
DNAJC25 DNAJC25-GNG10 DNAJC28 DNAJC7 DNM1 DNMBP DNMT3A DOC2GP DONSON DOP1A DPAGT1 DPEP3 DPH2 DPH6 DPP9 DPY19L1 DPYSL3 DRAM1 DRC2 DRG1 DRG2 DTD1 DTWD1 DUSP11 DUSP12
DYNC1I2 DYNC2I2 DYNLL1 EARS2 ECD ECHDC2 ECI1 EDAR EEA1 EEF1B2 EFTUD2 EHD2 EI24 EID2 EID2B EIF1B EIF1B-AS1 EIF2B4 EIF2D EIF3D EIF3G EIF3H EIF4A2 EIF4EBP3 EIF5B
EIPR1 ELL ELOVL7 EMC9 ENDOG ENOX1 ENTPD4 EOMES EP400 EPDR1 EPG5 EPM2A EPRS1 ERAP1 ERCC6 ERICH6 ERLIN2 ERMN ERMP1 ERP44 ESCO1 ESD ESR1 ETV1 EWSR1
EXD1 EXD3 EXOC5 EXOG EXOSC3 EXTL3 F2R F5 FABP5 FADS1 FAM131C FAM133B FAM149B1 FAM162A FAM168A FAM171A2 FAM171B FAM3C FAM43A FAM66B FAM66C FAM66D FAM8A1 FANCD2 FANCG
FARS2 FASN FBXL13 FBXL7 FBXL9P FBXO24 FBXO34 FBXO4 FBXO43 FBXO46 FBXO47 FBXO6 FBXO9 FBXW5 FCHO2 FDPS FGD6 FGF1 FGFBP2 FHIP2A FIBIN FITM2 FKBP14 FKTN FLRT3
FLT3LG FNDC1 FNTB FOXA3 FOXM1 FOXO1 FRG1 FRMD4B FTSJ3 FUCA2 FUT4 FXR1 FYN GAB1 GALNT14 GALNT15 GALNT16 GALNT4 GAMT GAPVD1 GCHFR GDPD1 GEM GEMIN4 GEMIN7
GGACT GGNBP1 GHITM GIGYF2 GJC3 GLTP GLUD2 GMPS GNAS GNB1L GNG3 GNPAT GNPDA2 GOLM1 GOLPH3L GOSR1 GOT2 GPATCH2 GPBP1 GPCPD1 GPKOW GPR160 GPR176 GPR37L1 GPRC5B
GPSM2 GRAMD1C GRIK4 GRK4 GRM1 GRPEL2 GRPR GSG1 GSPT1 GSTA4 GSTM1 GSTM3 GSTP1 GSTZ1 GTF2F1 GTF2H2C GTF2H2C_2 GTF2I GTF3C4 GTPBP10 GTPBP4 GTPBP8 GTSE1 GUCY1B1 GUCY2EP
GUK1 GUSBP1 GUSBP4 GYS1 H1-1 H2AC21 H2AC25 H3C2 H4C13 H4C4 HAAO HACE1 HACL1 HACL2 HADHA HADHB HAUS6 HAUS7 HBEGF HBQ1 HCFC1R1 HCG11 HCG25 HDAC11 HDDC3
HDGF HEATR1 HEATR5A HECTD2 HERC3 HES1 HEXIM2 HGF HIBADH HIBCH HINT1 HINT3 HIVEP2 HLCS HM13 HMGB3P1 HMGN4 HMOX1 HMSD HNRNPA1 HNRNPA1L2 HNRNPA1P10 HNRNPK HNRNPUL1 HOMER3
HOOK2 HOXC9 HOXD10 HPS6 HRH1 HS1BP3 HS3ST1 HS3ST3B1 HSBP1L1 HSCB HSD17B11 HSD17B6 HSD3B7 HSP90AB1 HSPA2 HSPA4L HSPH1 HTR1E HTR7 HTT-AS HYCC2 HYKK HYOU1 ICE2 IDH3G
IER2 IER3IP1 IER5L IFFO1 IFI35 IFIT2 IFITM2 IFT38 IFT46 IFT56 IGBP1 IGF1 IGF1R IGFBP5 IL15RA IL6ST ILF2 IMMT INO80D INPP5F INSYN2B INTS3 IPO5 IQCB1 IQGAP2
IRAG1-AS1 IRAK2 IRF1 IRS1 ISOC1 ITGA10 ITGA11 ITM2C ITPK1 IZUMO4 JADE1 JADE2 JAK2 JDP2 JMJD7 JMJD7-PLA2G4B JPX KAT2B KAT5 KAT6B KCNC1 KCNF1 KCNIP4 KCNJ11 KCNT1
KCTD10 KCTD12 KCTD18 KDM1A KDM3B KDM4A KDM6A KDM8 KHDC1 KIAA1191 KIF21A KIF2C KIFAP3 KIFC3 KITLG KLF7 KLHDC2 KLHL27 KLHL4 KMT2E KMT2E-AS1 KPNA3 KRABD5 KRIT1 KRTAP1-1
KRTCAP2 KY KYAT1 KYNU LAMA2 LAMB2 LAMC3 LATS2 LCMT2 LDHB LGALS8-AS1 LIN9 LINC00240 LINC00466 LINC00472 LINC00473 LINC00526 LINC02389 LITAF LIX1 LMBR1L LMBRD1 LMLN LMOD1 LOX
LPGAT1 LPXN LRIG2 LRRC15 LRRC36 LRRC42 LRRC4C LRRC59 LRRC71 LRRC8A LRRC8C LRRC8C-DT LRRFIP2 LRRTM3 LRWD1 LSG1 LSM11 LSM4 LTBR LUC7L2 LXN LYPLA2 LYRM2 LYRM7 LYSMD1
LZIC MACC1 MAFF MAGOHB MALL MAMLD1 MAN2B2 MAN2C1 MANBA MAP3K12 MAP3K20 MAP4K2 MAP9 MAPDA MAPK14 MAPK1IP1L MAPT MARCHF3 MARCHF5 MARCHF7 MARS1 MARVELD2 MAST1 MASTL MAT1A
MAT2B MATK MAU2 MB MBD1 MBD2 MBNL3 MBTPS2 MCFD2 MCIDAS MCM3AP-AS1 MDC1 MDM2 MDP1 MECR MED12L MED17 MED25 MED28 MED29 MED4 MED7 MEIS1 MEIS2 MELTF
MELTF-AS1 MEST MESTIT1 METTL18 METTL2A METTL2B METTL3 METTL5 MFGE8 MFSD1 MICAL1 MICAL3 MICALL1 MIEN1 MIMS1 MINDY2 MIR100HG MIR1247 MIR137 MIR197 MIR199A2 MIR22 MIR2277 MIR22HG MIR3130-2
MIR3188 MIR31HG MIR323B MIR330 MIR3939 MIR4482 MIR449C MIR484 MIR632 MIR99A MIS18BP1 MITD1 MKKS MKNK2 MLLT10P1 MMACHC MME MMP10 MMP19 MND1 MNMIP1 MNT MOB1B MOB2 MOB3A
MOB3B MOB4 MOCS2 MOCS3 MOGS MORN4 MOXD1 MPV17 MREG MRGPRF MRM1 MRPL1 MRPL23 MRPL30 MRPL34 MRPL35 MRPL38 MRPL40 MRPL53 MRPS16 MRPS2 MRPS27 MRPS33 MS4A15 MT1DP
MTARC1 MTCH2 MTDH MTF2 MTFP1 MTHFD1L MTIF2 MTIF3 MTMR6 MUS81 MYC MYH10 MYSM1 N4BP1 N4BP2 N4BP2L2 NAA16 NAA20 NAA50 NAA80 NABP2 NAE1 NAPB NAT10 NBL1
NBPF10 NBPF9 NBR2 NCAPD2 NCAPD3 NCBP1 NCBP2 NCEH1 NCKAP1 NCKIPSD NCOA3 NCOA4 NCOA5 NCOR1 NDE1 NDST2 NDST3 NDUFA7 NDUFA8 NDUFAF4 NDUFB10 NDUFB11 NDUFB7 NDUFS1 NDUFS4
NDUFV1 NECAP2 NEDD4 NEXMIF NFASC NFE2 NFKBIA NFKBIL1 NFKBIZ NFS1 NGDN NGF NID1 NIF3L1 NIP7 NIPAL3 NIPSNAP2 NKIRAS1 NLE1 NLK NLRX1 NMB NMI NMNAT1 NMT2
NMUR1 NOB1 NOC3L NOC4L NOCT NOL11 NOL7 NOL9 NOMO1 NOMO2 NOMO3 NOP10 NOP16 NOXA1 NPPC NR2C1 NR2F1 NRF1 NRG2 NRIP2 NRN1 NRTN NSL1 NSMAF NSMCE1
NSMCE4A NSUN6 NTAQ1 NTRK1 NUCB1 NUDCD1 NUDCD3 NUDT6 NUMB NUP43 NXF1 OAF OAZ1 OCRL ODAD3 OGFOD1 OGFRL1 OGT OLFML2B OPA1 OR2L13 OS9 OSBPL6 OSBPL7 OSR2
OTUD3 OTUD7B OXTR P3H2 P4HTM PABPC4 PACC1 PAFAH2 PAG1 PAICS PAIP2 PAK6 PALM2AKAP2 PALM3 PARP1 PARP2 PARP3 PBLD PCBD2 PCCB PCDH18 PCDHA1 PCDHA10 PCDHA2 PCDHA4
PCDHA5 PCDHB12 PCDHB18P PCDHB2 PCDHB5 PCDHB7 PCDHB8 PCDHGA11 PCDHGA12 PCDHGA2 PCDHGC3 PCGF5 PCGF6 PCNA PCP4 PDCD11 PDE4A PDGFD PDGFRB PDGFRL PDLIM1 PDLIM2 PDRG1 PDS5B PDSS2
PDZD9 PELI1 PELI2 PELO PES1 PEX12 PF4V1 PFDN4 PFKFB2 PGAM1 PHTF2 PHYHIP PIAS1 PICALM PIGC PIGO PIH1D1 PIH1D2 PIK3IP1 PIN1 PINX1 PIPOX PIR PISD PJVK
PKD2L2 PKIG PKN3 PLCD3 PLEKHA8P1 PLEKHB2 PLEKHG4 PLEKHH3 PLEKHJ1 PLOD2 PLOD3 PLRG1 PLXNB3 PMEPA1 PML PMP22 PMPCB PMS2P3 PNKD PNO1 PNPLA4 PODNL1 POFUT1 POFUT3 POFUT4
POLDIP3 POLE3 POLR1F POLR2C POLR2H POLR2J POLR2J3 POLR2J4 POLR3E POLR3GL POM121 POMT2 PON3 POP1 POU6F1 POU6F2 PPA2 PPAT PPCS PPIH PPIL6 PPM1K PPP1CB PPP1R12A PPP1R14A
PPP1R15A PPP1R37 PPP1R3D PPP2R3C PPP5C PPP6C PPT1 PRAF2 PRAME PRDM1 PRDM4 PRDM8 PRDX3 PRDX5 PRELP PRICKLE2 PRKCG PRMT7 PRMT9 PROSER1 PRPF18 PRPF40B PRPSAP1 PRPSAP2 PRR14
PRR16 PRRC2C PRSS30P PRSS50 PRTFDC1 PSAT1 PSD3 PSMA3-AS1 PSMB4 PSMD8 PSMG2 PSPC1 PSTPIP2 PTCD2 PTGER1 PTP4A1 PTP4A2 PTPN1 PTPN9 PTPRK PTPRM PTPRU PWWP2A PXDC1 PXYLP1
PYGO2 QRFP QTRT2 R3HCC1 RAB11FIP2 RAB14 RAB18 RAB1A RAB21 RAB24 RAB6A RABGEF1 RACK1 RAD1 RAD21-AS1 RAD51D RAET1K RAF1 RALGAPA1 RARS1 RASA1 RASGEF1C RBM10 RBM34 RBM45
RBM47 RBM48 RCAN2 RCC1 RCC2 RELT RERE RERG RETREG2 RFC2 RFESD RFT1 RFXAP RGS20 RGS7BP RHBDD2 RHBDD3 RHOJ RHOT2 RIDA RIMS1 RINT1 RMI1 RMRP RNASE8
RNASEK RND1 RNF123 RNF141 RNF144A RNF152 RNF20 RNF215 RNF216 RNF216P1 RNF217-AS1 RNF220 RNF224 RNF39 RNF43 RNF7 RNLS RNU11 ROMO1 ROR1 RORA RP9P RPL11 RPL22L1 RPL23A
RPL26L1 RPL27A RPL29 RPL35A RPL36 RPL36A RPL36A-HNRNPH2 RPL38 RPL5 RPL6 RPL7L1 RPLP0 RPP40 RPRM RPS15 RPS17 RPS20 RPS25 RPS27 RPS4X RPSA RRP1 RSBN1 RSBN1L RSF1
RSPH3 RSPO2 RTN3 RTTN RUBCN RUFY2 RUFY4 RUNX1 RWDD3 RWDD4 SAAL1 SARAF SCAF8 SCAMP1 SCARA5 SCARNA2 SCG2 SCML1 SCN2A SCN3A SCN9A SCNM1 SCO1 SCRN2 SCRN3
SCYL2 SDC1 SDC2 SDHAP3 SEC14L1 SEC22B SEC23A SEC24D SEC61B SEM1 SEMA3A SEMA3C SEPTIN2 SEPTIN7P2 SERINC1 SERPINB9 SERPINI1 SERTAD2 SETD1A SETDB1 SF1 SF3A3 SF3B1 SF3B4 SFI1
SGCZ SGK1 SGSM3 SH3BGRL3 SH3GLB1 SH3KBP1 SH3PXD2A SH3RF1 SH3RF2 SIAE SIRT4 SLAIN2 SLC12A2-DT SLC14A2 SLC16A14 SLC16A9 SLC19A1 SLC19A2 SLC22A17 SLC25A15 SLC25A18 SLC25A36 SLC25A37 SLC25A38 SLC25A4
SLC25A48 SLC25A5-AS1 SLC25A51 SLC27A2 SLC29A3 SLC2A11 SLC30A5 SLC31A2 SLC35A5 SLC37A2 SLC37A3 SLC37A4 SLC38A4 SLC43A3 SLC44A3 SLC48A1 SLC4A2 SLC60A2 SLC6A15 SLC7A11 SLC7A6OS SLC9A9 SLF2 SLTM SMCP
SMG7 SMG7-AS1 SMPDL3B SMTNL2 SNAR-G1 SNAR-G2 SNHG11 SNHG20 SNHG3 SNHG7 SNORA17A SNORD111B SNORD115-47 SNORD25 SNORD32A SNORD42B SNORD49A SNORD50B SNORD52 SNORD56B SNORD59A SNORD74 SNRNP200 SNRNP40 SNRPD1
SNRPD2 SNRPD3 SNRPE SNU13 SNX15 SNX19 SNX7 SOCS2 SOCS4 SORL1 SOS1 SOX13 SPARC SPAST SPATS2 SPATS2L SPECC1 SPEF2 SPG11 SPOCK1 SPP1 SPRED2 SPRYD4 SPTB SREK1IP1
SRF SRRM3 SRRT SRSF10 SRSF3 SRSF4 SRXN1 SSBP1 SSRP1 STAG2 STAG3L4 STAM STARD10 STEAP1 STEAP1B STN1 STOML1 STRA6 STX17 STXBP3 STYK1 SULF2 SUMF2 SV2B SVEP1
SYCE3 SYN1 SYNM SYS1 TAB1 TADA3 TAF12 TAF1C TAFA2 TALDO1 TAMM41 TARS2 TATDN3 TBC1D14 TBC1D19 TBC1D22A TBC1D8B TBCA TBPL1 TBPL2 TBX1 TBX3 TCHP TCN2 TCTN1
TCTN3 TDG TEFM TEN1 TEN1-CDK3 TENT2 TENT5A TESK2 TEX22 TFAM TFAP4 TFIP11 TFPI TGDS TGOLN2 THAP2 THAP8 THOC2 THSD1P1 THUMPD1 TICAM2 TIGD4 TIGD7 TIMM17A TINF2
TIPARP-AS1 TK1 TLCD1 TLE3 TLN1 TLR1 TLR10 TLR6 TM2D3 TMBIM1 TMC7 TMCO1 TMCO6 TMED1 TMED3 TMED7 TMED7-TICAM2 TMED8 TMEM106A TMEM106C TMEM107 TMEM11 TMEM131L TMEM150A TMEM170A
TMEM18 TMEM184A TMEM192 TMEM205 TMEM208 TMEM222 TMEM223 TMEM255B TMEM79 TMOD4 TMPRSS12 TMSB10 TMT1B TMX1 TNFRSF14 TNFRSF19 TNFRSF21 TNPO3 TNR TNS1 TNS3 TOGARAM1 TOM1 TOM1L1 TOMM20L
TOMM22 TOMM70 TOX4 TP53I11 TPCN1 TPD52L1 TPGS2 TPH2 TPI1P2 TPK1 TPP1 TPPP3 TPST1 TPTE2P1 TRA2B TRAF4 TRAF6 TRAM1 TRAPPC11 TRAPPC5 TRIM3 TRIM37 TRIM59 TRIM61 TRIM65
TRIP4 TRMT2A TRO TRPC4AP TSC22D3 TSG101 TSLIG3B TSLIG3C TSPAN16 TSSK3 TTBK2 TTC5 TTC7B TTI2 TTLL4 TUBA1A TUBB2A TUBBP5 TUBGCP5 TUT1 TWIST2 TWSG1 TXNRD1 U2SURP UBA6
UBAC1 UBAP1 UBE2O UBE2Z UBE3D UBFD1 UBL7 UBLCP1 UBQLN4 UBR2 UBR3 UBXN2B ULBP1 ULK2 ULK3 UNC13B UNC5B UNC5C UNC79 UQCRC1 UQCRQ USF3 USP1 USP2 USP25
USP51 UTP23 UTP25 UTP6 UTS2B VAPA VDR VGLL2 VPS13C VPS18 VPS25 VPS33B VPS36 VPS37A VPS37D VPS41 VPS4A VPS8 VRK2 VTI1A WARS2 WASHC3 WASHC4 WBP2 WDFY1
WDFY2 WDHD1 WDR11 WDR27 WDR41 WDR5B WDR70 WDR91 WFDC10A WIF1 WNT5A WRAP73 WRNIP1 WSCD2 XKR5 XRN2 XTBD1 XXYLT1 XYLB YARS2 YME1L1 YTHDC2 YTHDF2 ZBBX ZBED8L
ZBTB33 ZBTB39 ZBTB45 ZBTB8A ZC2HC1A ZC3H12D ZC3H13 ZC3H7A ZC3H7B ZCCHC4 ZCCHC8 ZCCHC9 ZDHHC5 ZDHHC6 ZDHHC7 ZER1 ZFAND4 ZFAND5 ZFAND6 ZFC3H1 ZFHX4 ZFP36L1 ZFP64 ZFTRAF1 ZKSCAN4
ZKSCAN8 ZMPSTE24 ZNF106 ZNF114 ZNF133 ZNF138 ZNF143 ZNF180 ZNF181 ZNF197 ZNF205-AS1 ZNF207 ZNF211 ZNF221 ZNF234 ZNF251 ZNF266 ZNF268 ZNF280A ZNF280C ZNF282 ZNF3 ZNF302 ZNF317 ZNF337
ZNF341 ZNF346 ZNF384 ZNF398 ZNF417 ZNF425 ZNF485 ZNF503 ZNF548 ZNF554 ZNF555 ZNF568 ZNF575 ZNF585A ZNF589 ZNF594 ZNF600 ZNF607 ZNF611 ZNF627 ZNF638 ZNF670 ZNF670-ZNF695 ZNF674 ZNF69
ZNF691 ZNF697 ZNF701 ZNF746 ZNF75A ZNF770 ZNF772 ZNF781 ZNF783 ZNF785 ZNF786 ZNF789 ZNF8 ZNF805 ZNF814 ZNF815P ZNF829 ZNF93 ZNHIT1 ZNRF2 ZRANB2 ZSCAN12 ZSCAN23 ZSCAN29 ZSWIM7
ZXDB

Experiment (factor, cell type, genome): CTCF OSTEOBLAST HG19
